Organism: Mus musculus
Source: miEAA, NPInter mature

microRNAs (1):
mmu-miR-370-3p

microRNA set: NONMMUG021276
